# starch binding

Organism: Bos taurus
Source: Gene Ontology annotations
Aspect: molecular function
Evidence codes: IEA electronic annotation

Binding to starch.

Genes annotated directly (3):
- EPM2A (EPM2A glucan phosphatase, laforin): enables, IEA
- GPCPD1 (glycerophosphocholine phosphodiesterase 1): enables, IEA
- STBD1 (starch binding domain 1): enables, IEA

Identifier: GO:2001070
Parent terms: is a polysaccharide binding
